Disease: metachondromatosis
Species: Drosophila melanogaster
Database: Alliance of Genome Resources disease annotations
Description: An osteochondrodysplasia characterized by the presence of both multiple multiple enchondromas and exostoses that has material basis in heterozygous mutation in the PTPN11 gene on chromosome 12q24.13.
Identifier: DOID:0111512
Synonyms: METCDS
Parent terms: is a hereditary multiple exostoses; is a Bone Neoplasms
Evidence codes: IEA electronic annotation

Associated genes (1):
- csw (corkscrew): implicated via orthology, IEA based on PTPN11 (Hsa)
